acatalasia
Homo sapiens, Rat Genome Database disease ontology annotations

A peroxisomal disease characterized by loss of catalase activity in erythrocytes that has material basis in homozygous mutation in the CAT gene on chromosome 11p13.

Identifier: DOID:2582
Synonyms: acatalasemia; Acatalasemia Japanese Type; Acatalasemia Swiss Type; Catalase Deficiencies; Catalase Deficiency; CAT-RELATED CONDITION
Parent terms: is a peroxisomal disease
Evidence codes: EXP inferred from experiment; IAGP association of genotype and phenotype

Genes annotated directly (1):
- CAT (catalase): EXP from CTD PMID:11001624; IAGP from ClinVar; IAGP from OMIM; 3 more
